microRNA set: dihydrofolate metabolic process (GO:0046452)
Species: Homo sapiens
Database: miEAA, GO Annotations indirect mature

microRNAs (18):
hsa-miR-629-5p, hsa-miR-503-5p, hsa-miR-4774-5p, hsa-miR-4777-3p, hsa-miR-93-3p, hsa-miR-192-5p, hsa-miR-25-3p, hsa-miR-1237-3p, hsa-miR-193b-3p, hsa-miR-215-5p, hsa-miR-1248, hsa-miR-24-3p, hsa-miR-935, hsa-miR-4490, hsa-miR-15b-5p, hsa-miR-99b-5p, hsa-miR-6839-3p, hsa-miR-6868-3p
